SUV39H1 (SUV39H1 histone lysine methyltransferase)
Homo sapiens, TransmiR v3, literature

Repressed microRNAs (1):
- hsa-mir-122: PMID 23703729
